# future forebrain lateral wall

Organism: Mus musculus
Source: Alliance of Genome Resources curated wild-type expression
Aspect: anatomical structure
Further genes annotated only to more specific terms: 3167

Genes expressed here (3):
- Hipk1 (homeodomain interacting protein kinase 1): (TS15, RNA in situ) PMID:22095214
- Lrp2 (low density lipoprotein receptor-related protein 2): (TS15, immunohistochemistry) PMID:8710893
- Nkx2-1 (NK2 homeobox 1): (TS15, RNA in situ) PMID:28263766

Identifier: EMAPA:32937
Parent terms: part of future forebrain
Child terms with annotated genes: future forebrain ventricular layer (3169)
